GRP (Homo sapiens): relations recorded in curated interaction databases

GRP interacts with ALX1 (IntAct/BioGRID) [PMID 32296183]; ANKRD28 (IntAct) [PMID 17928403]; CRK (IntAct) [PMID 10660596]; DPP4 (HPRD) [PMID 11696365]; EIF2AK2 (IntAct) [PMID 20144759]; EPHB1 (IntAct) [PMID 31585087]; ERBIN (IntAct) [PMID 31585087]; GRB2 (IntAct) [PMID 7504175, 8491186, 10660596]; GRPR (BioGRID/HPRD) [PMID 7838118, 12021405]; IGF1R (IntAct) [PMID 15629149, 31585087]; INSR (IntAct/BioGRID) [PMID 10660596, 11136729, 11342531, 15629149, 17135270]; ITGB3 (IntAct) [PMID 12606711]; LRP4 (IntAct) [PMID 31585087]; MEP1A (HPRD) [PMID 11278902]; MEP1B (HPRD) [PMID 11278902]; NCL (IntAct) [PMID 17928403]; PABPC1 (IntAct) [PMID 23770097]; PCBP1 (IntAct) [PMID 17928403]; PIK3R1 (IntAct) [PMID 1380456, 10660596]; PRKCQ (IntAct) [PMID 23352416]; PTPN1 (IntAct) [PMID 10660596]; PTPN11 (IntAct) [PMID 7504175, 10660596]; PTPRA (IntAct) [PMID 10660596]; PTPRF (IntAct) [PMID 10660596]; STAM2 (IntAct) [PMID 31585087].
GRP interacts with TP53BP2 (IntAct) [PMID 17965023]; YWHAB (IntAct) [PMID 17965023]; YWHAE (IntAct) [PMID 17965023].